Organism: Schizosaccharomyces pombe
Source: PomBase single-locus phenotype annotations

Genes whose perturbation gives this phenotype (2):
- mei2 (RNA-binding protein Mei2): mei2-F239A (amino_acid_mutation, Not assayed or wild type, microscopy) PMID:41298081; mei2-F644A (amino_acid_mutation, Not assayed or wild type, microscopy) PMID:41298081
- SPOM_SPCC417.09C (transcription factor): sdr1delta (deletion, microscopy) PMID:39105351

Phenotype: abolished sporulation during nitrogen starvation
A cellular process phenotype in which ascospore formation does not occur when cells are subject to nitrogen starvation
Identifier: FYPO:0008321
Parent terms: is a abolished sporulation
